# BL5439 (GEMIN5)

Organism: Homo sapiens
Source: Harmonizome dataset NURSA Protein Complexes
Set type: protein complex
Association: protein-protein complex associations by identification of protein in complex recovered using IP-MS
Measurement: protein complex by immuno-precipitation followed by mass spectrometry

Genes (89):
HNRNPUL1, RPL7A, XRCC6, HIF1A, EEF1G, RBBP4, C4B, TUBB6, RPL14, EWSR1, HSPA5, LMNA, RPL13A, DDX17, C9orf85, SRRM2, STRAP, WTAP, GEMIN5, NCBP1, ZNF687, HSP90AB1, GTF3C3, CUL2, KLHL3,
TOP2A, RPS8, SNRPB2, ACTG1, TUBB2A, NUCLEOLIN, SMARCE1, RUVBL1, FLNA, ACTG2, TUBB4B, TARDBP, SLTM, TRIM33, GTF3C5, HSPA2, SF3B3, HSPA8, ZMYND8, HNRNPU, HNRNPR, HSPA1B, DSP, TOP2B, ARNT,
NUMA1, GEMIN4, NPL, CSNK1E, RPL11, GTF3C2, RPL7, SMN1, CLTC, RPLP0, MARS1, KARS1, TUBA3E, GTF3C4, SP1, PHAX, CBLL1, ESCO2, HSPB1, NPM1, RBBP7, RPL10A, TUBB, EXOSC6, EXOSC10,
CCT3, SNRNP70, MTA2, TUBA1C, TP53BP1, HSPA1L, DDX20, HSPA6, ZBTB46, EXOSC2, SNRPA, TMPO, GEMIN8, FHL3
